Lipoic acid synthetase deficiency ORPHA:401859
Homo sapiens, Enrichr library Orphanet Augmented 2021

Set type: genes associated with a disease
Resource: http://www.orphadata.org/

Genes (101):
- NDUFAF5 (NADH:ubiquinone oxidoreductase complex assembly factor 5)
- IMMP1L (inner mitochondrial membrane peptidase subunit 1)
- OSGEPL1 (O-sialoglycoprotein endopeptidase like 1)
- CUTC (cutC copper transporter)
- COQ5 (coenzyme Q5, methyltransferase)
- MTFMT (mitochondrial methionyl-tRNA formyltransferase)
- MTRF1 (mitochondrial translation release factor 1)
- GUF1 (GTP binding elongation factor GUF1)
- EIF3M (eukaryotic translation initiation factor 3 subunit M)
- RIOK2 (RIO kinase 2)
- OARD1 (O-acyl-ADP-ribose deacylase 1)
- TFB1M (transcription factor B1, mitochondrial)
- DPH6 (diphthamine biosynthesis 6)
- TEFM (transcription elongation factor, mitochondrial)
- RBIS (ribosomal biogenesis factor)
- COX18 (cytochrome c oxidase assembly factor COX18)
- ABHD18 (abhydrolase domain containing 18)
- PMPCB (peptidase, mitochondrial processing subunit beta)
- FXN (frataxin)
- QRSL1 (glutaminyl-tRNA amidotransferase subunit QRSL1)
- METTL5 (methyltransferase 5, N6-adenosine)
- NDUFAF7 (NADH:ubiquinone oxidoreductase complex assembly factor 7)
- MRRF (mitochondrial ribosome recycling factor)
- RPUSD4 (RNA pseudouridine synthase D4)
- MRPL30 (mitochondrial ribosomal protein L30)
- GTPBP8 (GTP binding protein 8)
- FSAF1 (40S small subunit processome assembly factor 1)
- SUPV3L1 (Suv3 like RNA helicase)
- COPS5 (COP9 signalosome subunit 5)
- MTRES1 (mitochondrial transcription rescue factor 1)
- PSTK (phosphoseryl-tRNA kinase)
- CMC1 (C-X9-C motif containing 1)
- LIPT1 (lipoyltransferase 1)
- UTP11 (UTP11 small subunit processome component)
- DUS4L (dihydrouridine synthase 4 like)
- COQ3 (coenzyme Q3, methyltransferase)
- TATDN3 (TatD DNase domain containing 3)
- PPIL3 (peptidylprolyl isomerase like 3)
- MIX23 (mitochondrial matrix import factor 23)
- RBM34 (RNA binding motif protein 34)
- CCDC59 (coiled-coil domain containing 59)
- ELP4 (elongator acetyltransferase complex subunit 4)
- RPF2 (ribosome production factor 2 homolog)
- NUDCD2 (NudC domain containing 2)
- ZNF684 (zinc finger protein 684)
- MRPS10 (mitochondrial ribosomal protein S10)
- RPP30 (ribonuclease P/MRP subunit p30)
- C9orf85 (chromosome 9 open reading frame 85)
- GEMIN6 (gem nuclear organelle associated protein 6)
- MED6 (mediator complex subunit 6)
- MRPL1 (mitochondrial ribosomal protein L1)
- NUP37 (nucleoporin 37)
- ANAPC10 (anaphase promoting complex subunit 10)
- EXOSC3 (exosome component 3)
- LIAS (lipoic acid synthetase)
- C18ORF21
- FDXACB1 (ferredoxin-fold anticodon binding domain containing 1)
- MRPS33 (mitochondrial ribosomal protein S33)
- ZCCHC9 (zinc finger CCHC-type containing 9)
- GIN1 (gypsy retrotransposon integrase 1)
- CFAP68 (cilia and flagella associated protein 68)
- MRPS17 (mitochondrial ribosomal protein S17)
- MRPS22 (mitochondrial ribosomal protein S22)
- MRPL48 (mitochondrial ribosomal protein L48)
- TPRKB (TP53RK binding protein)
- FSD2 (fibronectin type III and SPRY domain containing 2)
- HIKESHI (heat shock protein nuclear import factor hikeshi)
- POP5 (POP5 ribonuclease P/MRP subunit)
- LSM5 (LSM5 homolog, U6 small nuclear RNA and mRNA degradation associated)
- EXOSC7 (exosome component 7)
- GEMIN2 (gem nuclear organelle associated protein 2)
- NGLY1 (N-glycanase 1)
- MRPL46 (mitochondrial ribosomal protein L46)
- RMND1 (required for meiotic nuclear division 1 homolog)
- TIMM21 (translocase of inner mitochondrial membrane 21)
- EXOSC8 (exosome component 8)
- TATDN1 (TatD DNase domain containing 1)
- PSMA3 (proteasome 20S subunit alpha 3)
- MRPS31 (mitochondrial ribosomal protein S31)
- DNAJC19 (DnaJ heat shock protein family (Hsp40) member C19)
- CIAO2A (cytosolic iron-sulfur assembly component 2A)
- THG1L (tRNA-histidine guanylyltransferase 1 like)
- MCEE (methylmalonyl-CoA epimerase)
- DPH5 (diphthamide biosynthesis 5)
- ZCCHC4 (zinc finger CCHC-type containing 4)
- PTCD2 (pentatricopeptide repeat domain 2)
- PTCD3 (pentatricopeptide repeat domain 3)
- MTIF2 (mitochondrial translational initiation factor 2)
- PUS3 (pseudouridine synthase 3)
- KICS2 (KICSTOR subunit 2)
- SSBP1 (single stranded DNA binding protein 1)
- NOAZFP (nucleolar atypical zinc finger)
- MRPS28 (mitochondrial ribosomal protein S28)
- GTPBP10 (GTP binding protein 10)
- RTN4IP1 (reticulon 4 interacting protein 1)
- MRPS18C (mitochondrial ribosomal protein S18C)
- ZNHIT3 (zinc finger HIT-type containing 3)
- ADSL (adenylosuccinate lyase)
- TSLIG1 (tRNA splicing ligase complex subunit 1)
- LSM8 (LSM8 homolog, U6 small nuclear RNA associated)
- CEP76 (centrosomal protein 76)
